Phenotype: dauer gonad arrest variant
Species: Caenorhabditis elegans
Database: WormBase phenotype annotations
Description: Variations in the execution of the developmentally-regulated cell cycle arrest in the gonad during the dauer stage, compared to control.
Identifier: WBPhenotype:0001541
Parent terms: is a dauer formation variant

Genes whose perturbation gives this phenotype (3):
- aak-1 (5'-AMP-activated protein kinase catalytic subunit alpha-1): (RNAi) WBPaper00027027
- aak-2 (5'-AMP-activated protein kinase catalytic subunit alpha-2): (RNAi) WBPaper00027027
- sma-2 (Dwarfin sma-2;MH2 domain-containing protein): (RNAi) WBPaper00027027
